Relations of Homo sapiens CCNT2 in curated interaction databases, through Pathway Commons

CCNT2 interacts with AFF4 (IntAct/BioGRID) [PMID 21729782, 26186194, 28514442, 33961781]; AKAP13 (IntAct/BioGRID) [PMID 32203420]; ATXN2L (BioGRID) [PMID 24981860]; BRD4 (IntAct/BioGRID) [PMID 16109376, 24360279, 32416067]; BRDT (BioGRID) [PMID 30554943]; CCNT1 (BioGRID/HPRD) [PMID 10983978, 24981860]; CCT7 (HPRD) [PMID 16109376]; CDK11B (BioGRID) [PMID 24981860]; CDK6 (IntAct/BioGRID) [PMID 26186194, 28514442, 33961781]; CDK9 (BIND/IntAct/BioGRID/HPRD) [PMID 9499409, 10465067, 10983978, 11713533, 16331689, 17643375 and 13 more]; CSNK1D (BioGRID) [PMID 24981860]; CTTN (BioGRID) [PMID 24981860]; DDX42 (BioGRID) [PMID 24981860]; ELAVL1 (BioGRID) [PMID 19322201]; ELL2 (IntAct/BioGRID) [PMID 21729782]; ELL3 (IntAct/BioGRID) [PMID 26186194, 28514442, 33961781]; ESR2 (BioGRID) [PMID 29509190]; G3BP2 (BioGRID) [PMID 24981860]; HEXIM1 (IntAct/BioGRID/HPRD) [PMID 12832472, 26186194, 28514442, 29845934, 33961781]; HEXIM2 (IntAct/BioGRID) [PMID 28514442, 33961781]; HTRA4 (IntAct/BioGRID) [PMID 31470122]; JMJD6 (IntAct) [PMID 24360279]; LARP7 (BioGRID) [PMID 33961781, 35271311]; MACROH2A2 (IntAct/BioGRID) [PMID 28514442, 33961781]; MAPK6 (IntAct/BioGRID) [PMID 26972000].
CCNT2 interacts with MAST3 (BioGRID) [PMID 36736316]; MED26 (IntAct/BioGRID) [PMID 21729782]; MEPCE (BioGRID) [PMID 17643375, 24981860]; MLLT1 (BioGRID) [PMID 33961781]; MLLT3 (IntAct/BioGRID) [PMID 20854876, 21729782]; NSRP1 (BioGRID) [PMID 24981860]; NUFIP2 (BioGRID) [PMID 24981860]; NUP43 (BioGRID) [PMID 37689310]; PKN1 (BioGRID/HPRD) [PMID 16331689]; PPARGC1A (HPRD) [PMID 10983978]; PPIL4 (BioGRID) [PMID 24981860]; PPP1R10 (BioGRID) [PMID 24981860]; PRP4K (BioGRID) [PMID 24981860]; RB1 (BioGRID/HPRD) [PMID 12037672]; RBBP5 (BioGRID) [PMID 37689310]; RBM15B (BioGRID) [PMID 24981860]; RNF4 (BioGRID) [PMID 29180619]; RPS27A (BioGRID) [PMID 33961781]; SNRNP40 (BioGRID) [PMID 37689310]; SNRNP70 (BioGRID) [PMID 29802200]; SUPT5H (BioGRID) [PMID 15201869]; TAF2 (BioGRID) [PMID 24981860]; TERF2 (BioGRID) [PMID 20811636]; TOX4 (BioGRID) [PMID 24981860]; TRIM25 (BioGRID) [PMID 29117863].
CCNT2 interacts with TXN (IntAct) [PMID 34237247]; UBA52 (BioGRID) [PMID 33961781]; UBB (BioGRID) [PMID 33961781]; UBC (BioGRID) [PMID 33961781]; UFL1 (BioGRID) [PMID 32807901]; WDR82 (BioGRID) [PMID 24981860]; YY1 (BioGRID) [PMID 24981860]; ZRANB1 (BioGRID) [PMID 35944360].
CCNT2 is in a complex with AFF1 (CORUM) [PMID 20159561]; AFF4 (CORUM) [PMID 20159561]; CCNT1 (CORUM) [PMID 20159561]; CDK9 (IntAct/CORUM) [PMID 9499409, 10733565, 10866664, 12494448, 14681455, 16109376 and 3 more]; EAF1 (CORUM) [PMID 20159561]; ELL (CORUM) [PMID 20159561]; ELL2 (CORUM) [PMID 20159561]; ELL3 (CORUM) [PMID 20159561]; MLLT1 (CORUM) [PMID 20159561]; MLLT3 (CORUM) [PMID 20159561].